Organism: Homo sapiens
Source: ChEA3 tissue library, lymphatic
Content: genes co-expressed with the factor in samples of this tissue

Co-expressed genes (300):
SLC25A35 FIBP PPCDC CCNDBP1 MRPL48 CRACR2A PTPN7 B9D2 CNOT9 EIPR1 FAM120B AK3P5 RABIF ACTG1P21 RP11-295B17.6 SCYL3 SPDYE8 COMMD8 TAPBP NCR3 TADA1 TTC31 SPDYE21 CENPL ORMDL2
PCIF1 FDXACB1 DCAF11 UBIAD1 SH2D1B JAGN1 POLR2G CD58 GPR68 RP11-420H19.3 CYB561D2 TSTD1 RPUSD3 IL2RG SPDYE9 STN1 TXK SELPLG ATP5F1EP2 STMP1 DPF2 SMAP1 FRG1BP SF3A3P2 HOPX
TEX30 ACTBP1 CATSPER2P1 METTL23 RPA2 BACC1 TOX4 SELENOT RORC AC013264.1 PRH1 CENPCP1 MYCBP NDUFS8 SHLD1 RP11-217O12.1 GOT2P3 CATSPER1 TMEM229B NCR1 C14orf119 NRM UCP2 TBC1D31 UEVLD
YWHAZ PSME2P2 ACTG1P11 ACTG1P2 RP4-814D15.2 TMIGD2 GUSBP5 MED19 TFB1M ISCA2 CKLF-CMTM1 RP11-290L7.5 TOR1A SLC61A1 EEF1A1P14 ATF7IP2 KBTBD3 CD52 CCDC97 GIT2 HACL1 BCAS1 CD300C PRAM1 ZNF687
TEC HSH2D TMEM242 POGLUT2 TOMM20P2 AC254944.1 ANAPC10 SMIM12 ACTG1P23 RAC2 PMS2P5 STK26 MOB3A ABT1 MTND5P2 NCR2 OSTF1 ARL14EP SPDYE11 ABHD13 ELOVL6 POP4 TMED4 IKBKE IST1
KIT TSNAX ASB8 DAZAP2 TES LPXN SPCS2P4 NPRL2 MYL12A NME6 SLC25A5P1 RP11-705C15.2 ID2 TMEM216 DHX35 MED30 KLRB1 TRGV7 CENPK MRPS36P1 SLC3A1 WDR83OS RP11-196I18.3 ZBTB16 PTGDR
IGHEP2 PET117 TSPYL4 EMBP1 ATG5 CD96 MTMR8 RP11-64K7.1 UBB SRI PSMD10 SLC35D1 EXOSC1 RUNX2 AP000350.10 CEP72 COMMD5 UBE3B RP4-742C19.12 PIGS ESYT1 TRGV9 FYTTD1 IL32 CLIC1
MPZL3 LDAH PDHB PSME2 AC107982.4 RNASEK-C17orf49 RP11-526D8.11 YWHAEP7 VRK3 SLC4A10 SLC35F6 CD40LG LIF CKLF RFC2 CDC42 RBPJ RP11-468E2.4 ZKSCAN3 RAE1 CCND2 EYA3 WDR54 EXOSC3P1 CASP9
ATP8B4 EXOSC3 SIGLEC7 PSMB1 B3GALT4 PSMA5 DUSP12 NXT1 ANO7 IFITM1 RNF4 IFNL1 EXOC2 RAB11FIP1 RAP1B CBLL1 CFL1 PIM2 SNRPEP2 FCER1G KLHL28 POC1B ERP44 SFR1 VTI1A
SH3BGRL3 AC006033.22 BIN2 TRGC1 AP1M1 TNFSF10 ACTG1P20 EMP3 YWHAZP5 RP11-452D12.1 CS VTA1 PIK3CD RP3-499B10.3 LINGO4 RPS6P25 ZFP36L1 GNGT1 SPIN2B IL4I1 STAP1 BIN2P1 TMEM68 LST1 DCUN1D1
TSPAN31 ENTPD1 C2orf68 PIGM TRIM21 PLEKHN1 CLNK S100A4 SLFN12L KRT86 RP11-209A2.1 TNFSF14 TINF2 KAT7 TTLL10 RP11-254B13.4 CASTOR1 EDC3 ZSCAN25 COX10 CALHM2 ZNF764 ACTBP7 BCAS2P2 SLC25A40
PIGV TMSB4XP4 IFITM2 IL12RB1 STK17B EIF5A2 GAB3 SLC35A4 VCF1 MARS2 ARHGAP15 ACTR3C CRB1 TNF EEF1B2P4 ZNF497 ACP1 FRG1DP AC007906.1 HELZ RP11-12M9.4 OSM PPP2R5D HSPE1-MOB4 TMEM218

Transcription factor: ZNF16 (zinc finger protein 16)
